Phenotype: metal resistance: decreased (arsenate(2-))
Species: Saccharomyces cerevisiae S288C
Database: Saccharomyces Genome Database phenotype annotations
Parent terms: is a metal resistance: decreased

Genes whose perturbation gives this phenotype (1):
- AFT1 (DNA-binding transcription factor AFT1): null, classical genetics PMID:23295455
